Organism: Homo sapiens
Source: Harmonizome dataset GO Biological Process Annotations 2023
Set type: biological process
Association: gene-biological process associations from curated gene annotations
Measurement: association by literature curation

Genes (25):
- HAPLN1 (hyaluronan and proteoglycan link protein 1)
- METTL14 (methyltransferase 14, N6-adenosine-methyltransferase non-catalytic subunit)
- METTL3 (methyltransferase 3, N6-adenosine-methyltransferase complex catalytic subunit)
- PAX2 (paired box 2)
- ANXA1 (annexin A1)
- GCM2 (GCM transcription factor 2)
- TGFB2 (transforming growth factor beta 2)
- NCAN (neurocan)
- RELN (reelin)
- HAPLN3 (hyaluronan and proteoglycan link protein 3)
- NFIB (nuclear factor I B)
- CDK6 (cyclin dependent kinase 6)
- CDH2 (cadherin 2)
- HAPLN2 (hyaluronan and proteoglycan link protein 2)
- ACAN (aggrecan)
- VCAN (versican)
- HAPLN4 (hyaluronan and proteoglycan link protein 4)
- MMP24 (matrix metallopeptidase 24)
- METRN (meteorin, glial cell differentiation regulator)
- CD9 (CD9 molecule)
- NDUFS2 (NADH:ubiquinone oxidoreductase core subunit S2)
- AZU1 (azurocidin 1)
- PHOX2B (paired like homeobox 2B)
- BCAN (brevican)
- GCM1 (GCM transcription factor 1)

Gene set: gliogenesis
The process that results in the generation of glial cells. This includes the production of glial progenitors and their differentiation into mature glia. (Gene Ontology, GO_0042063)
Link: http://amigo.geneontology.org/amigo/term/GO_0042063
